Organism: Mus musculus
Source: Gene Ontology annotations
Aspect: biological process
Evidence codes: IEA electronic annotation; IMP mutant phenotype; ISO sequence orthology

Genes annotated directly (6):
- Acsl5 (acyl-CoA synthetase long-chain family member 5): involved in, ISO
- Dbh (dopamine beta hydroxylase): acts upstream of or within, IMP (regulates extrinsic apoptotic signaling pathway) PMID:15849236
- Deptor (DEP domain containing MTOR-interacting protein): involved in, ISO
- Madd (MAP-kinase activating death domain): involved in, ISO
- Ptprc (protein tyrosine phosphatase receptor type C): acts upstream of or within, IMP (regulates extrinsic apoptotic signaling pathway) PMID:7743522
- Traf1 (TNF receptor-associated factor 1): involved in, IEA; ISO

Further genes annotated to more specific terms (173):
Acvr1, Agap2, Agt, Agtr2, App, Ar, Atf3, Bax, Bcl10, Bcl2, Bcl2l1, Bcl2l10, Bcl2l14, Bid, Birc6, Bmp4, Bmpr1b, Brca1, Casp8, Cav1, Cd40lg, Cflar, Col2a1, Csf2, Csprs,
Ctnna1, Cttn, Cx3cl1, Cx3cr1, Cyld, Dab2, Dapk1, Dapk3, Ddx3x, Dedd2, Eya1, Fadd, Faf1, Faim, Faim2, Faiml, Fasl, Fcmr, Fem1b, Fga, Fgb, Fgf10, Fgfr1, Fgg, Fyn,
G0s2, Gas1, Gata1, Gclc, Gclm, Gdnf, Gfral, Gper1, Gpx1, Grina, Gsdma3, Gsk3b, Gstp1, Gstp2, Gstp3, Hgf, Hmgb2, Hmox1, Hspa1a, Hspa1b, Htra2, Htt, Hyal2, Icam1, Igf1,
Il19, Il1b, Il4, Il7, Inhba, Itga6, Itgav, Itm2c, Itprip, Jak3, Klf4, Lgals3, Lmna, Lta, Ltb, Ltbr, Mal, Map2k5, Mapk7, Mcl1, Nf1, Nol3, Nrg1, Nrp1, Pak2,
Pak5, Park7, Pdia3, Pea15a, Peli3, Phip, Pmaip1, Pml, Ppp1ca, Ppp2r1a, Ppp2r1b, Prdx2, Psen2, Psme3, Pycard, Raf1, Rb1cc1, Rbck1, Rela, Ret, Rffl, Ripk1, Rnf34, Rps6kb1, Runx3,
Scg2, Serpine1, Sfrp1, Sfrp2, Sgk3, Sgms1, Sh3rf1, Siah2, Siglec1, Skil, Snai2, Sp100, Src, Srpx, Stk3, Stk4, Stradb, Stx4a, Tcf7l2, Tert, Tgfb2, Tgfbr1, Thbs1, Tlr4, Tlr6,
Tmbim1, Tmc8, Tnf, Tnfaip3, Tnfrsf12a, Tnfrsf22, Tnfrsf23, Tnfrsf4, Tnfsf10, Tnfsf11, Tnfsf12, Tnfsf14, Tnfsf15, Tnfsf4, Traf2, Trps1, Unc5b, Vegfa, Wdr35, Wwox, Yap1, Zmynd11, Zswim2

GO term: regulation of extrinsic apoptotic signaling pathway
Any process that modulates the frequency, rate or extent of extrinsic apoptotic signaling pathway.
Identifier: GO:2001236
Synonyms: regulation of extrinsic apoptotic signalling pathway
Parent terms: is a regulation of apoptotic signaling pathway
Regulates: regulates extrinsic apoptotic signaling pathway
Child terms with annotated genes: regulation of extrinsic apoptotic signaling pathway via death domain receptors (51); negative regulation of extrinsic apoptotic signaling pathway (103); positive regulation of extrinsic apoptotic signaling pathway (70); regulation of extrinsic apoptotic signaling pathway in absence of ligand (46)
